Compound: DARIFENACIN
Species: Homo sapiens
Database: Probes & Drugs

Targets (25):
- ADRA1A (adrenoceptor alpha 1A): biochemical pActivity 6.04
- ADRA2A (adrenoceptor alpha 2A): biochemical pActivity 5.86; cellular pActivity 5.0
- ADRA2B (adrenoceptor alpha 2B): biochemical pActivity 6.14
- ADRA2C (adrenoceptor alpha 2C): biochemical pActivity 6.39
- ADRB1 (adrenoceptor beta 1): biochemical pActivity 6.75
- ADRB2 (adrenoceptor beta 2): biochemical pActivity 8.24; cellular pActivity 8.44
- CHRM1 (cholinergic receptor muscarinic 1): antagonist; biochemical pActivity 8.9; cellular pActivity 8.26
- CHRM2 (cholinergic receptor muscarinic 2): inverse agonist, antagonist; biochemical pActivity 7.25; cellular pActivity 7.33
- CHRM3 (cholinergic receptor muscarinic 3): antagonist; biochemical pActivity 9.1; cellular pActivity 7.96; drug target
- CHRM4 (cholinergic receptor muscarinic 4): antagonist; biochemical pActivity 7.7; cellular pActivity 8.07
- CHRM5 (cholinergic receptor muscarinic 5): antagonist; biochemical pActivity 8.25; cellular pActivity 8.64
- DRD2 (dopamine receptor D2): biochemical pActivity 4.78
- GHSR (growth hormone secretagogue receptor): biochemical pActivity 5.26
- GPM3: biochemical pActivity 7.3
- HRH2 (histamine receptor H2): biochemical pActivity 6.2
- HTR2A (5-hydroxytryptamine receptor 2A): biochemical pActivity 5.65
- HTR2B (5-hydroxytryptamine receptor 2B): biochemical pActivity 5.58; cellular pActivity 4.58
- KCND3 (potassium voltage-gated channel subfamily D member 3): cellular pActivity 4.9
- KCNE1 (potassium voltage-gated channel subfamily E regulatory subunit 1): cellular pActivity 4.7
- KCNH2 (potassium voltage-gated channel subfamily H member 2): biochemical pActivity 6.78; cellular pActivity 5.8
- KCNQ1 (potassium voltage-gated channel subfamily Q member 1): cellular pActivity 4.7
- OPRK1 (opioid receptor kappa 1): biochemical pActivity 5.19
- OPRM1 (opioid receptor mu 1): biochemical pActivity 6.1
- SCN5A (sodium voltage-gated channel alpha subunit 5): biochemical pActivity 5.8; cellular pActivity 5.8
- SLC6A4 (solute carrier family 6 member 4): biochemical pActivity 7.02
